# exfoliation syndrome

Organism: Rattus norvegicus
Source: Alliance of Genome Resources disease annotations
Evidence codes: IEA electronic annotation

A phacogenic glaucoma that is characterized by open-angle glaucoma related to deposition of extracellular fibrillar material in anterior segment structures, which blocks aqueous fluid outflow, raises intraocular pressure, and leads to eventual optic nerve atrophy and visual field loss. Exfoliation syndrome has symptom progressive decreased vision, especially peripheral vision. Exfoliation syndrome is caused by age-related deposition of fibrillar material in anterior segment structures.

Associated genes (19):
- Acvr1 (activin A receptor type 1): implicated via orthology, IEA based on ACVR1 (Hsa)
- Apoe (apolipoprotein E): implicated via orthology, IEA based on APOE (Hsa)
- Cav1 (caveolin 1): implicated via orthology, IEA based on CAV1 (Hsa)
- Clu (clusterin): implicated via orthology, IEA based on CLU (Hsa)
- Edn1 (endothelin 1): marker via orthology, IEA based on EDN1 (Hsa)
- Eln (elastin): marker via orthology, IEA based on ELN (Hsa)
- Gstm1 (glutathione S-transferase mu 1): implicated via orthology, IEA based on GSTM1 (Hsa)
- Gstm2 (glutathione S-transferase mu 2): implicated via orthology, IEA based on GSTM1 (Hsa)
- Gstt1 (glutathione S-transferase theta 1): implicated via orthology, IEA based on GSTT1 (Hsa) | marker via orthology, IEA based on GSTT1 (Hsa)
- Loxl1 (lysyl oxidase-like 1): marker via orthology, IEA based on LOXL1 (Hsa) | implicated via orthology, IEA based on LOXL1 (Hsa), Loxl1 (Mmu); IEA based on LOXL1 (Hsa)
- Lyst (lysosomal trafficking regulator): implicated via orthology, IEA based on Lyst (Mmu)
- Mmp1 (matrix metallopeptidase 1): implicated via orthology, IEA based on MMP1 (Hsa)
- Mmp1b (matrix metallopeptidase 1b (interstitial collagenase)): implicated via orthology, IEA based on MMP1 (Hsa)
- Mmp9 (matrix metallopeptidase 9): implicated via orthology, IEA based on MMP9 (Hsa)
- Optn (optineurin): implicated via orthology, IEA based on OPTN (Hsa)
- Pon1 (paraoxonase 1): marker via orthology, IEA based on PON1 (Hsa)
- Sod2 (superoxide dismutase 2): marker via orthology, IEA based on SOD2 (Hsa)
- Stra6 (signaling receptor and transporter of retinol STRA6): marker via orthology, IEA based on STRA6 (Hsa)
- Tlr4 (toll-like receptor 4): implicated via orthology, IEA based on TLR4 (Hsa)

Identifier: DOID:13641
Synonyms: exfoliation glaucoma; exfoliation syndromes; Exfoliative Syndrome; exfoliative syndromes; Glaucoma Capsulare; LOXL1-RELATED CONDITION
Parent terms: is a phacogenic glaucoma; is a syndrome; is a iris disease
